Organism: Rattus norvegicus
Source: miEAA, SM2miR mature

microRNAs (4):
rno-miR-222-3p, rno-miR-221-3p, rno-miR-21-5p, rno-miR-429

microRNA set: O,p'-dichlorodiphenyltrichloroethane (DDT)
